TORC2 complex
Macaca mulatta, Gene Ontology annotations

A protein complex that contains at least TOR (target of rapamycin) and Rictor (rapamycin-insensitive companion of TOR), or orthologs of, in complex with other signaling components. Mediates the phosphorylation and activation of PKB (also called AKT). In Saccharomyces, the complex contains Avo1p, Avo2p, Tsc11p, Lst8p, Bit61p, Slm1p, Slm2p, and Tor2p.

Identifier: GO:0031932
Synonyms: rapamycin and nutrient-insensitive TOR complex; TOR complex 2; TORC 2 complex; TORC2
Parent terms: is a TOR complex
Aspect: cellular component
Evidence codes: IBA biological aspect of ancestor; IEA electronic annotation

Genes annotated directly (9):
- PRR5 (proline rich 5): part of, IBA; IEA
- MAPKAP1 (MAPK associated protein 1): part of, IEA; IBA
- RICTOR (RPTOR independent companion of MTOR complex 2): part of, IEA; IBA
- SESN3 (sestrin 3): colocalizes with, IEA
- MLST8 (MTOR associated protein, LST8 homolog): part of, IEA; IBA
- SESN2 (sestrin 2): colocalizes with, IEA
- MTOR (mechanistic target of rapamycin kinase): part of, IBA; IEA
- PRR5L (proline rich 5 like): part of, IBA; IEA
- TTI1 (TELO2 interacting protein 1): part of, IEA
